# negative regulation of muscle contraction

Organism: Rattus norvegicus
Source: Gene Ontology annotations
Aspect: biological process
Evidence codes: IEA electronic annotation; ISO sequence orthology

Any process that stops, prevents, or reduces the frequency, rate or extent of muscle contraction.

Genes annotated directly (1):
- Tnnt1 (troponin T1, slow skeletal type): involved in, IEA; ISO

Further genes annotated to more specific terms (41):
Pgr Sri Mir153 Trpv4 Atp1a2 Calca Pde5a Ptger4 Adcy10 Zc3h12a Dock5 Arhgap42 Bdkrb1 Calcrl Sod1 Adrb2 Irag1 Ptger2 AABR07006724.1 Arg2 Adrb1 Kcnma1 Adora2b Dbn1 Ptger3
Gucy1a1 Adrb3 Ins2 Stub1 Mir30e Bin1 Ptgs2 Adra2c Adra2a Atp2a1 Trpc1 Prkg1 C3 Dock4 Grk2 Rgs2

Identifier: GO:0045932
Synonyms: down regulation of muscle contraction; down-regulation of muscle contraction; downregulation of muscle contraction
Parent terms: is a regulation of muscle contraction; is a negative regulation of multicellular organismal process
Regulates: negatively regulates muscle contraction
Child terms with annotated genes: negative regulation of smooth muscle contraction (30); negative regulation of striated muscle contraction (11); negative regulation of muscle filament sliding (1)
